# feeding behavior variant

Organism: Caenorhabditis elegans
Source: WormBase phenotype annotations
Further genes annotated only to more specific terms: 644

Behavior associated with the intake of food is altered compared to control.

Genes whose perturbation gives this phenotype (10):
- odd-2 (Protein odd-skipped-related 2): (RNAi) WBPaper00006353
- odd-1 (Protein odd-skipped-related 1): (RNAi) WBPaper00006353
- eat-2 (Neuronal acetylcholine receptor subunit eat-2): (allele) WB:WBVar00000089
- rict-1 (RICTOR_N domain-containing protein;Rapamycin-insensitive companion of mTOR domain-containing protein): (RNAi) WBPaper00032936
- clec-4 (C-type LECtin): (allele) WBPaper00061236
- inx-16 (Innexin-16): (allele) WB:WBVar00250573
- frh-1 (Frataxin, mitochondrial): (RNAi) WBPaper00028282
- hlh-6 (Helix-loop-helix protein 6): (allele) WBPaper00032277
- daf-10 (Intraflagellar transport protein 122 homolog): (allele) WBPaper00065948
- glb-3 (Globin domain-containing protein): (allele) WBPaper00064843

Identifier: WBPhenotype:0000659
Parent terms: is a organism behavior variant
Child terms with annotated genes: avoids bacterial lawn (465); social feeding increased (10); solitary feeding increased (6); feeding inefficient (14); eating variant (190); feeding reduced (10); conditional attraction to bacterial lawn (1)
